Organism: Caenorhabditis elegans
Source: WormEnrichr library Gene Interaction Hubs BioGRID 2018
Set type: interaction partners of the named gene

Genes (9):
sos-1 let-23 daf-2 bar-1 egl-15 let-60 glp-1 let-756 sem-5

Gene set: mup-4
